GOBP_PERIPHERAL_NERVOUS_SYSTEM_AXON_REGENERATION
Mus musculus, MSigDB 2026.2.Mm, GO biological process

peripheral nervous system axon regeneration

Exact source: GO:0014012

Members (7):
Apoa4, Apod, Map1b, Mmp2, Nefl, Tnc, Tspo
